# glycoprotein catabolic process (GO:0006516)

Organism: Homo sapiens
Source: miEAA, GO Annotations indirect mature

microRNAs (119):
hsa-miR-4423-5p, hsa-miR-504-3p, hsa-miR-3130-3p, hsa-miR-5189-3p, hsa-miR-6756-3p, hsa-miR-6765-3p, hsa-miR-3922-3p, hsa-miR-6127, hsa-miR-188-3p, hsa-miR-4757-5p, hsa-miR-6820-5p, hsa-miR-6744-3p, hsa-miR-6730-3p, hsa-miR-5582-3p, hsa-miR-6832-3p, hsa-miR-320e, hsa-miR-660-3p, hsa-miR-4438, hsa-miR-6764-5p, hsa-miR-4256, hsa-miR-548o-3p, hsa-miR-3672, hsa-miR-3663-5p, hsa-miR-449b-3p, hsa-miR-17-5p,
hsa-miR-6770-3p, hsa-miR-6719-3p, hsa-miR-6804-3p, hsa-miR-143-5p, hsa-miR-4742-5p, hsa-miR-6873-3p, hsa-miR-27a-3p, hsa-miR-7107-5p, hsa-miR-16-5p, hsa-miR-627-3p, hsa-miR-4685-3p, hsa-miR-4762-3p, hsa-miR-4294, hsa-miR-767-3p, hsa-miR-1915-3p, hsa-miR-4518, hsa-miR-335-3p, hsa-miR-6752-3p, hsa-miR-3652, hsa-miR-186-5p, hsa-miR-6867-3p, hsa-miR-1234-3p, hsa-miR-4768-5p, hsa-miR-1306-5p, hsa-miR-1249-5p,
hsa-miR-6843-3p, hsa-miR-216a-3p, hsa-miR-6817-3p, hsa-miR-124-3p, hsa-miR-3065-5p, hsa-miR-4514, hsa-miR-122-5p, hsa-miR-3934-3p, hsa-miR-6878-3p, hsa-miR-1266-5p, hsa-miR-4714-3p, hsa-miR-3135b, hsa-miR-15b-5p, hsa-miR-4510, hsa-miR-1323, hsa-miR-500a-3p, hsa-miR-744-3p, hsa-miR-6499-3p, hsa-miR-7151-3p, hsa-miR-4469, hsa-miR-3660, hsa-miR-27b-3p, hsa-miR-6133, hsa-miR-6797-5p, hsa-miR-4467,
hsa-miR-3622b-5p, hsa-miR-30c-5p, hsa-miR-4430, hsa-miR-6845-3p, hsa-miR-7110-3p, hsa-miR-6864-3p, hsa-miR-371b-3p, hsa-miR-129-2-3p, hsa-miR-3127-3p, hsa-miR-6131, hsa-miR-23a-3p, hsa-miR-4526, hsa-miR-6798-5p, hsa-miR-6807-5p, hsa-miR-6827-5p, hsa-miR-8055, hsa-miR-4692, hsa-miR-6501-5p, hsa-miR-7113-3p, hsa-miR-6734-3p, hsa-miR-3664-3p, hsa-miR-4779, hsa-miR-4269, hsa-miR-6783-5p, hsa-miR-335-5p,
hsa-miR-5693, hsa-miR-6814-5p, hsa-miR-6715b-5p, hsa-miR-6833-3p, hsa-miR-4287, hsa-miR-135a-3p, hsa-miR-6129, hsa-miR-6130, hsa-miR-129-1-3p, hsa-miR-3176, hsa-miR-3681-3p, hsa-miR-4722-5p, hsa-miR-5698, hsa-miR-98-5p, hsa-miR-532-3p, hsa-miR-331-3p, hsa-miR-6848-3p, hsa-miR-128-3p, hsa-miR-942-5p
